Gene set: TG(14:1(9Z)/20:3(5Z,8Z,11Z)/20:3n6)
Species: Homo sapiens
Database: Harmonizome dataset HMDB Metabolites of Enzymes
Link: http://www.hmdb.ca/metabolites/HMDB48011
Set type: metabolite
Association: protein-metabolite associations by manual literature curation
Measurement: association by literature curation

Genes (34):
- LIPF (lipase F, gastric type)
- DGAT1 (diacylglycerol O-acyltransferase 1)
- DGAT2 (diacylglycerol O-acyltransferase 2)
- MOGAT2 (monoacylglycerol O-acyltransferase 2)
- MOGAT1 (monoacylglycerol O-acyltransferase 1)
- MTTP (microsomal triglyceride transfer protein)
- CEL (carboxyl ester lipase)
- CPT1A (carnitine palmitoyltransferase 1A)
- CETP (cholesteryl ester transfer protein)
- PNPLA4 (patatin like domain 4, phospholipase and triacylglycerol lipase)
- PLB1 (phospholipase B1)
- PNLIPRP1 (pancreatic lipase related protein 1)
- APOE (apolipoprotein E)
- PNLIPRP2 (pancreatic lipase related protein 2 (gene/pseudogene))
- LIPG (lipase G, endothelial type)
- P4HB (prolyl 4-hydroxylase subunit beta)
- MOGAT3 (monoacylglycerol O-acyltransferase 3)
- CPT2 (carnitine palmitoyltransferase 2)
- SLC27A1 (solute carrier family 27 member 1)
- APOC3 (apolipoprotein C3)
- APOA4 (apolipoprotein A4)
- CPT1B (carnitine palmitoyltransferase 1B)
- LIPA (lipase A, lysosomal acid type)
- APOB (apolipoprotein B)
- PNLIP (pancreatic lipase)
- LIPE (lipase E, hormone sensitive type)
- APOA5 (apolipoprotein A5)
- PNPLA3 (patatin like domain 3, 1-acylglycerol-3-phosphate O-acyltransferase)
- LPL (lipoprotein lipase)
- CES1 (carboxylesterase 1)
- LIPC (lipase C, hepatic type)
- APOA1 (apolipoprotein A1)
- MGLL (monoglyceride lipase)
- CD36 (CD36 molecule (CD36 blood group))
